Phenotype: Adenocarcinoma of the colon
Species: Homo sapiens
Database: Human Phenotype Ontology gene annotations
Identifier: HP:0040276
Parent terms: is a Adenocarcinoma of the large intestine; is a Neoplasm of the colon

Genes with this phenotype in their diseases (36):
- AAGAB (alpha and gamma adaptin binding protein): Punctate palmoplantar keratoderma type 1 (ORPHA:79501, very rare)
- ADA2 (adenosine deaminase 2): Diamond-Blackfan anemia (ORPHA:124, very rare)
- APC (APC regulator of Wnt signaling pathway): Attenuated familial adenomatous polyposis (ORPHA:220460, occasional)
- BMPR1A (bone morphogenetic protein receptor type 1A): Hereditary mixed polyposis syndrome (ORPHA:157794, occasional)
- COL14A1 (collagen type XIV alpha 1 chain): Punctate palmoplantar keratoderma type 1 (ORPHA:79501, very rare)
- GATA1 (GATA binding protein 1): Diamond-Blackfan anemia (ORPHA:124, very rare)
- GREM1 (gremlin 1, DAN family BMP antagonist): Hereditary mixed polyposis syndrome (ORPHA:157794, occasional)
- HEATR3 (HEAT repeat containing 3): Diamond-Blackfan anemia (ORPHA:124, very rare)
- MAD1L1 (mitotic arrest deficient 1 like 1): mosaic variegated aneuploidy syndrome 7 with inflammation and tumor predisposition (OMIM:620189, 1/1)
- MLH1 (mutL homolog 1): mismatch repair cancer syndrome 1 (OMIM:276300, 1/18)
- MUTYH (mutY DNA glycosylase): MUTYH-related polyposis (ORPHA:247798, frequent)
- POLD1 (DNA polymerase delta 1, catalytic subunit): Polymerase proofreading-related polyposis (ORPHA:447877, occasional)
- POLE (DNA polymerase epsilon, catalytic subunit): Polymerase proofreading-related polyposis (ORPHA:447877, occasional)
- RPL11 (ribosomal protein L11): Diamond-Blackfan anemia (ORPHA:124, very rare)
- RPL15 (ribosomal protein L15): Diamond-Blackfan anemia (ORPHA:124, very rare)
- RPL18 (ribosomal protein L18): Diamond-Blackfan anemia (ORPHA:124, very rare)
- RPL26 (ribosomal protein L26): Diamond-Blackfan anemia (ORPHA:124, very rare)
- RPL27 (ribosomal protein L27): Diamond-Blackfan anemia (ORPHA:124, very rare)
- RPL31 (ribosomal protein L31): Diamond-Blackfan anemia (ORPHA:124, very rare)
- RPL35 (ribosomal protein L35): Diamond-Blackfan anemia (ORPHA:124, very rare)
- RPL35A (ribosomal protein L35a): Diamond-Blackfan anemia (ORPHA:124, very rare)
- RPL5 (ribosomal protein L5): Diamond-Blackfan anemia (ORPHA:124, very rare)
- RPL8 (ribosomal protein L8): Diamond-Blackfan anemia (ORPHA:124, very rare)
- RPL9 (ribosomal protein L9): Diamond-Blackfan anemia (ORPHA:124, very rare)
- RPS10 (ribosomal protein S10): Diamond-Blackfan anemia (ORPHA:124, very rare)
- RPS15A (ribosomal protein S15a): Diamond-Blackfan anemia (ORPHA:124, very rare)
- RPS17 (ribosomal protein S17): Diamond-Blackfan anemia (ORPHA:124, very rare)
- RPS19 (ribosomal protein S19): Diamond-Blackfan anemia (ORPHA:124, very rare)
- RPS20 (ribosomal protein S20): Diamond-Blackfan anemia (ORPHA:124, very rare)
- RPS24 (ribosomal protein S24): Diamond-Blackfan anemia (ORPHA:124, very rare)
- RPS26 (ribosomal protein S26): Diamond-Blackfan anemia (ORPHA:124, very rare)
- RPS27 (ribosomal protein S27): Diamond-Blackfan anemia (ORPHA:124, very rare)
- RPS28 (ribosomal protein S28): Diamond-Blackfan anemia (ORPHA:124, very rare)
- RPS29 (ribosomal protein S29): Diamond-Blackfan anemia (ORPHA:124, very rare)
- RPS7 (ribosomal protein S7): Diamond-Blackfan anemia (ORPHA:124, very rare)
- TSR2 (TSR2 ribosome maturation factor): Diamond-Blackfan anemia (ORPHA:124, very rare)
